PD005322
Homo sapiens, Probes & Drugs

Targets (13):
- ALPA: inhibitor; covalent
- ALPHA-LP: inhibitor; covalent
- AMPC: biochemical pActivity 5.2
- CHRM1 (cholinergic receptor muscarinic 1): biochemical pActivity 4.65
- CYP1A2 (cytochrome P450 family 1 subfamily A member 2): biochemical pActivity 4.8
- CYP2D6 (cytochrome P450 family 2 subfamily D member 6 (gene/pseudogene)): biochemical pActivity 4.4
- DPP4 (dipeptidyl peptidase 4): inhibitor; covalent
- F2 (coagulation factor II, thrombin): biochemical pActivity 4.21
- PSAA: inhibitor; covalent
- SCPC: inhibitor; covalent
- TMPRSS4 (transmembrane serine protease 4): biochemical pActivity 4.41
- TP53 (tumor protein p53): biochemical pActivity 4.7
- TSHR (thyroid stimulating hormone receptor): biochemical pActivity 5.8
